Gene list: hippo signaling (GO:0035329)
Species: Drosophila melanogaster
Database: FlyEnrichr library GO Biological Process GeneRIF Predicted zscore
Set type: genes predicted for the term from their co-expression with genes already linked to it

Genes (13):
Ge-1, cos, Git, Lam, tara, Wnt5, kuz, tsh, robo1, CycY, Vang, aop, Src42A
